BPIFA2 (Homo sapiens): relations recorded in MSigDB transcription factor motif sets

BPIFA2 has its expression controlled by ESRRA; HNF4A; NF1; NR2F2; PITX2.